Transcription factor: GLI2 (GLI family zinc finger 2)
Species: Homo sapiens
Database: ChEA3 tissue library, circulatory
Content: genes co-expressed with the factor in samples of this tissue

Co-expressed genes (300):
CREB3L1, LOXL1, TEAD3, KCTD11, LGALS3BP, CERCAM, CACNG7, ADAMTS2, COL1A1, MAPRE3, MACROH2A2, TGFBI, COL1A2, C11orf24, ARHGEF40, FKBP10, WNK4, CLEC11A, BRSK1, LARP6, ADCY7, ALDH1L2, FAM168A, GFPT2, MXRA8,
RCN3, COL16A1, EFEMP2, GRIN2D, SSC5D, SYDE1, BET1L, TPBG, ARHGAP1, PCDHGB5, ASB1, CNTNAP1, TSHZ3, KDELR3, SIPA1L1, NXPH4, EMILIN1, CIMAP1C, RP11-29H23.5, BACE1, ZFHX4, DRP2, VASN, TM6SF2, CDH2,
POFUT2, LOX, MRAS, ORMDL3, PIK3R2, MEIS3, PDLIM2, PCDHGA12, MRC2, NFIX, GPC1, PACS1, GMPPA, STC2, MAP1A, CHPF, B3GNT9, ITM2C, SCARF2, ADGRB2, DACT1, CD200, MXRA7, VDR, BCL9L,
GYS1, MYADM, MICAL2, SDC3, DENND2B, ZNF469, COL6A2, RUSC2, SMIM10L2B, IGFBP6, SIDT2, ADAMTS12, NTF4, AZIN2, GALNT2, STBD1, GPR176, MAGEE1, LOXL3, FOXD1, GATA6, MSC, NPTN, OSMR, COL6A1,
DNAAF8, MBOAT2, SH3BP1, SPRED2, SELENOM, CCDC89, RTL8C, MFAP5, DOK4, SEC24D, ZNF703, C22orf46P, EVC, SH3PXD2A, TAGLN, CTIF, DIPK1A, TSKS, UST, CLMP, ECM1, PPARD, HEG1, IRS1, GARS1,
AL034550.1, RP11-48O20.5, DBH, RECK, HCG4, RARG, ACOX2, SLC2A10, COPZ2, PAPPA, COL5A1, TADA3, ABL1, FZD2, B4GALT1, CACNG8, TNS3, SEMA3C, GSDME, SEPTIN9, PCOLCE, NUMBL, PCDHGC3, CBR1, SLC1A5,
ZDHHC9, TRIM61, RAB3B, SV2A, GGT7, CKAP4, RAB7B, DOK1, CGB7, TSKU, RAB3A, DLG5, IL11, EXT1, FBN1, PLPPR2, ZHX3, MFAP3L, SPATA9, DNAJC22, UNC5B, C3orf18, BMP1, B4GALT4, TUSC3,
GRAMD2B, RTL9, ASPHD1, BAG2, PPDPF, TMEM198, GATA4, MICAL1, SEZ6L2, TBX3, AKT2, NCDN, PIANP, CYB5R2, LRP12, SMARCD3, TRPV2, TGFB1I1, FN1, TBC1D20, SH2D4A, SRF, ATP6V1B1, ERBB2, SNX24,
SLC6A9, ITGA11, PARVA, ADAM12, SLC13A3, C1QTNF1, PRR16, PTGIS, TTC7A, TEAD1, PLXNB2, SSH1, PHLDA3, HAPLN4, AHRR, DERL1, THY1, AGPAT1, PMM1, MEIS3P1, LMO7, HDDC2, IFNWP19, CHAC1, PARP3,
ADM2, TIMP2, STRADB, USP35, PPIEL, CALU, SNX33, PID1, NDST1, KCTD21, PRKCA, PLXNA1, COL6A3, ITGBL1, GBF1, AMPD2, RP11-8H2.1, RRBP1, EPS8L2, CRMP1, SHOX2, TPM2, SEC14L2, FGFRL1, VAX2,
PRAF2, ANXA6, RFTN1, SLC35E1, TBL2, FKBP9, NDEL1, GLIS3, RTL3, SERPINH1, ACTBL2, PCED1B, AL590763.16, RIN1, SHB, FAM20C, TMEM8B, KIRREL1, KRABD1, ERGIC1, PDLIM7, ROBO1, NT5C1B, TRIM8, SH3KBP1,
ANXA5, ARHGEF25, SLC16A2, HGD, GDF10, NPAS4, MAGED4B, ANXA11, LINC02693, SYNC, PITPNM1, THBS2, ARF4, GIP, HEPH, FGF2, ARNT2, MAGED1, CMKLR2, NECAB2, PCDHGA4, SLC25A43, CORO2B, AC098614.2, PLOD1
